Phenotype: utilization of carbon source: absent (acetate)
Species: Candida albicans SC5314
Database: Candida Genome Database phenotype annotations
Parent terms: is a utilization of carbon source: absent

Genes whose perturbation gives this phenotype (2):
- ICL1 (isocitrate lyase 1): null, homozygous diploid, classical genetics PMID:34202465
- MCU1 (Mcu1p): null, homozygous diploid, classical genetics, YNB medium at 37 deg PMID:25626172
